Regulator: LHX1 (LIM homeobox 1)
Species: Homo sapiens
Database: RegNetwork

Targets (2):
- RLIM (ring finger protein, LIM domain interacting)
- ISL1 (ISL LIM homeobox 1)
